intracellular sphingolipid homeostasis
Arabidopsis thaliana, Gene Ontology annotations

A homeostatic process involved in the maintenance of a steady state level of sphingolipids within a cell.

Identifier: GO:0090156
Synonyms: cellular sphingolipid homeostasis
Parent terms: is a intracellular chemical homeostasis; is a lipid homeostasis
Aspect: biological process
Evidence codes: IMP mutant phenotype

Genes annotated directly (3):
- AT1G01230 (ORMDL family protein): acts upstream of or within, IMP PMID:27506241
- AT1G07380 (Neutral/alkaline non-lysosomal ceramidase): acts upstream of or within, IMP PMID:26150824
- AT5G42000 (ORMDL family protein): acts upstream of or within, IMP PMID:27506241
